Gene set: Creatine deficiency X-linked
Species: Homo sapiens
Database: Enrichr library Rare Diseases GeneRIF ARCHS4 Predictions
Set type: genes associated with a disease
Resource: https://www.ncbi.nlm.nih.gov/gene/about-generif

Genes (200):
ABCD1, ABHD12, ACADVL, ACO2, ACP2, ACSS2, ACY1, ADRM1, AGPAT2, AGT, AHCY, AKT1S1, ALDH4A1, ALDOA, AMBP, AMDHD2, ANPEP, AP1B1, AP1S1, APH1A, APOC1, ARFGAP1, ARHGEF10L, ARHGEF16, ASGR2,
ASL, ATAD3A, ATG9A, ATP6AP1, AURKAIP1, BAG6, BSG, C2, CAPNS1, CD68, CDC34, CDC37, CDK16, CEBPB, CENPB, CERS2, CHMP1A, CHMP4B, CLCN7, CLPTM1, CLUH, COASY, CORO1B, CPTP, CRAT,
CREG1, CTDNEP1, CTSA, CTSB, CTSD, CTSZ, CYC1, CYP27A1, DCXR, DHCR7, DVL1, ECHS1, ENTPD6, EPHX1, EPOP, ERF, ESRRA, F2, FAM50A, FASTK, FBXW5, FCGRT, FTL, FUCA2, GAA,
GIPC1, GJB1, GLUD1, GNB2, GPAA1, GPS1, GPX4, GRINA, GRN, GSTO1, HEXB, HM13, HS1BP3, ICAM1, ILRUN, INF2, IRAK1, ISOC2, ITIH3, KEAP1, KHK, KIAA2013, KLF16, LAMP1, LDHD,
LGALS3BP, LONP1, LRP5, LRRC59, LSS, MAN2B1, MAPKAPK2, MGAT1, MGAT4B, MLF2, MOGS, MRPL12, NACC1, NAGLU, NCLN, NECTIN2, NELFB, NFE2L1, NINJ1, NOMO1, NOMO2, NR1H3, NUCB1, OGDH, OGFR,
OSGIN1, P4HB, PACSIN3, PC, PCK2, PCYT2, PEPD, PFKL, PGM1, PLAUR, PLCB3, PLD3, PLEKHM2, PLOD3, POLR2E, POLRMT, POR, PPIF, PROC, PSAP, PSMD3, PTGES2, PTPA, RAB1B, RAB20,
RAB35, RAB5C, RBM42, REEP6, RER1, RHOC, RUSF1, SCAF1, SCYL1, SDF4, SELENOP, SEPHS2, SGTA, SLC16A3, SLC25A10, SLC27A4, SLC2A4RG, SLC39A1, SLC39A14, SLC39A7, SLC4A2, SMG5, SPHK1, SPR, SPSB1,
SQSTM1, SRC, SRXN1, STBD1, STUB1, SURF4, TAOK2, TICAM1, TMBIM1, TMED9, TMEM250, TMEM63B, TNIP1, TOM1, TPD52L2, TPRA1, TRIP10, TST, TUFM, UBTD1, USF2, VAC14, VPS37C, ZNF768, ZNF787
